# GO0001518 voltage gated sodium channel complex

Organism: Homo sapiens
Source: miEAA, miRWalk GO mature

microRNAs (11):
hsa-miR-122-5p, hsa-miR-30c-5p, hsa-miR-1-3p, hsa-miR-26b-5p, hsa-miR-335-5p, hsa-miR-296-3p, hsa-mir-877, hsa-miR-196a-5p, hsa-miR-210-3p, hsa-miR-93-3p, hsa-miR-124-3p
